Elevated expression in Stromal cells (cell type group) (part 1 of 2)
Homo sapiens, Human Protein Atlas

Genes (717):
- MB: (group enriched, 1472.5 nCPM)
- CNPY4: (cell type enhanced, 56.9 nCPM)
- TRIM63: (cell type enriched, 630.9 nCPM)
- CHEK2: (cell type enhanced, 68.3 nCPM)
- UNC45B: (group enriched, 34.0 nCPM)
- GATA4: (cell type enhanced, 24.2 nCPM)
- COL6A2 (collagen type VI alpha 2 chain): (cell type enhanced, 1279.3 nCPM)
- DIRAS3: (cell type enhanced, 84.2 nCPM)
- WIPF3: (group enriched, 186.3 nCPM)
- MYLK3: (cell type enhanced, 526.2 nCPM)
- WNT2B: (cell type enhanced, 194.3 nCPM)
- HRC: (cell type enhanced, 142.8 nCPM)
- AMHR2: (cell type enhanced, 26.9 nCPM)
- FGF7: (cell type enhanced, 160.9 nCPM)
- RNF228: (cell type enhanced, 5.4 nCPM)
- HHATL: (cell type enhanced, 39.4 nCPM)
- FLT3LG: (cell type enhanced, 26.0 nCPM)
- NCKAP5L: (cell type enhanced, 126.0 nCPM)
- GPR151: (cell type enhanced, 1.4 nCPM)
- SERTM2: (cell type enriched, 25.9 nCPM)
- CLTCL1: (cell type enhanced, 500.3 nCPM)
- FXYD6: (cell type enhanced, 5.7 nCPM)
- RPL12 (ribosomal protein L12): (cell type enhanced, 13221.4 nCPM)
- PCDHB12 (protocadherin beta 12): (cell type enhanced, 6.8 nCPM)
- SLC35F4: (cell type enhanced, 144.4 nCPM)
- TMEM100: (cell type enhanced, 50.2 nCPM)
- PPP1R3A: (group enriched, 157.7 nCPM)
- COL6A1 (collagen type VI alpha 1 chain): (cell type enhanced, 599.8 nCPM)
- GPBAR1: (group enriched, 169.4 nCPM)
- LMO2: (cell type enhanced, 236.6 nCPM)
- SLC7A6OS: (group enriched, 280.1 nCPM)
- ACTN2: (group enriched, 1051.0 nCPM)
- NMRK2: (group enriched, 46.2 nCPM)
- LHX9: (group enriched, 62.0 nCPM)
- OLFML2A: (cell type enhanced, 54.4 nCPM)
- WNT5A: (cell type enhanced, 114.3 nCPM)
- TWIST1: (cell type enhanced, 86.0 nCPM)
- CALML6: (cell type enriched, 29.9 nCPM)
- ELN: (cell type enhanced, 579.2 nCPM)
- CCDC194 (coiled-coil domain containing 194): (cell type enhanced, 29.9 nCPM)
- KLHL38: (group enriched, 21.8 nCPM)
- GREM2: (cell type enhanced, 213.5 nCPM)
- NR2F2: (cell type enhanced, 687.8 nCPM)
- SFRP4: (cell type enhanced, 359.7 nCPM)
- HOXA6: (cell type enhanced, 1.9 nCPM)
- LRRC17: (cell type enhanced, 181.9 nCPM)
- ENG: (cell type enhanced, 1903.9 nCPM)
- GDF7: (cell type enhanced, 120.3 nCPM)
- HOXD9: (cell type enhanced, 23.7 nCPM)
- COX7A1: (cell type enhanced, 1017.0 nCPM)
- FILIP1: (cell type enhanced, 732.8 nCPM)
- TCEAL7: (cell type enhanced, 78.6 nCPM)
- TNNC1: (cell type enriched, 2553.4 nCPM)
- HOXD11: (cell type enhanced, 32.4 nCPM)
- RGMA: (cell type enhanced, 165.5 nCPM)
- SPPL2A: (cell type enhanced, 788.6 nCPM)
- MDM2: (cell type enhanced, 1042.8 nCPM)
- UTP11: (cell type enhanced, 235.2 nCPM)
- COQ10A: (cell type enhanced, 112.8 nCPM)
- DEFB124: (group enriched, 12.4 nCPM)
- C4orf54: (cell type enhanced, 17.7 nCPM)
- PFKM: (cell type enhanced, 407.9 nCPM)
- MYL9: (cell type enhanced, 3124.1 nCPM)
- TMEM132C (transmembrane protein 132C): (group enriched, 362.1 nCPM)
- LINGO2: (cell type enhanced, 495.0 nCPM)
- CHI3L1: (cell type enhanced, 95.7 nCPM)
- C1S (complement C1s): (cell type enhanced, 1563.7 nCPM)
- SAA2-SAA4: (cell type enhanced, 176.8 nCPM)
- EMILIN1: (cell type enhanced, 191.3 nCPM)
- ITGBL1: (cell type enhanced, 335.8 nCPM)
- OSTN: (cell type enhanced, 10.9 nCPM)
- MCHR1: (group enriched, 6.7 nCPM)
- OLFML3: (group enriched, 466.7 nCPM)
- NFE2L1: (cell type enhanced, 353.5 nCPM)
- REN: (cell type enhanced, 38.4 nCPM)
- GDNF: (group enriched, 43.5 nCPM)
- MRLN: (group enriched, 84.3 nCPM)
- MPPED1: (group enriched, 47.8 nCPM)
- HEYL: (cell type enhanced, 124.8 nCPM)
- ACTA1: (cell type enhanced, 379.3 nCPM)
- ART1: (group enriched, 24.5 nCPM)
- FOXC2: (cell type enhanced, 36.1 nCPM)
- NDP: (group enriched, 52.9 nCPM)
- OSBPL6: (cell type enhanced, 1097.2 nCPM)
- XAF1: (cell type enhanced, 128.2 nCPM)
- FAM50B: (group enriched, 1.4 nCPM)
- TSPAN4: (cell type enhanced, 267.7 nCPM)
- ANKRD23: (group enriched, 174.0 nCPM)
- PDZRN4: (cell type enhanced, 1469.3 nCPM)
- MINDY4B: (cell type enhanced, 2.6 nCPM)
- ECHDC3: (cell type enhanced, 406.5 nCPM)
- HSPB6: (cell type enhanced, 734.3 nCPM)
- SHISA4: (cell type enhanced, 53.4 nCPM)
- GPX8: (cell type enhanced, 111.8 nCPM)
- AGL: (cell type enhanced, 654.0 nCPM)
- TGFB1I1: (cell type enhanced, 330.7 nCPM)
- KCNIP1 (potassium voltage-gated channel interacting protein 1): (cell type enhanced, 543.9 nCPM)
- BIN1: (cell type enhanced, 988.4 nCPM)
- DAPK2: (cell type enhanced, 833.5 nCPM)
- GSTM5: (cell type enhanced, 144.0 nCPM)
- IGFBP7: (cell type enhanced, 11371.6 nCPM)
- XIRP2 (xin actin binding repeat containing 2): (group enriched, 405.2 nCPM)
- GAS1: (cell type enhanced, 271.8 nCPM)
- PYDC1: (cell type enhanced, 2.7 nCPM)
- STYXL2: (group enriched, 175.4 nCPM)
- TSHZ3: (cell type enhanced, 208.8 nCPM)
- PGR: (cell type enhanced, 318.7 nCPM)
- ADSS1: (group enriched, 205.3 nCPM)
- IL15RA: (cell type enhanced, 91.7 nCPM)
- PLAC9: (cell type enhanced, 616.8 nCPM)
- LMOD3: (group enriched, 417.4 nCPM)
- TCEAL3: (cell type enhanced, 349.2 nCPM)
- WDR86: (cell type enhanced, 54.0 nCPM)
- PRPS2: (group enriched, 2294.5 nCPM)
- HPSE2: (cell type enhanced, 759.1 nCPM)
- RRAD: (cell type enhanced, 584.6 nCPM)
- CFH: (cell type enhanced, 74.8 nCPM)
- SCARA5: (cell type enhanced, 145.7 nCPM)
- SMCO2: (cell type enhanced, 13.6 nCPM)
- TIMP3: (cell type enhanced, 4574.6 nCPM)
- ADISSP (adipose secreted signaling protein): (cell type enhanced, 786.3 nCPM)
- TMEM52: (cell type enhanced, 115.6 nCPM)
- PPP1R27: (group enriched, 10.9 nCPM)
- RASD1: (cell type enhanced, 416.6 nCPM)
- HOXD10: (cell type enhanced, 68.0 nCPM)
- IL17B: (cell type enhanced, 18.0 nCPM)
- WFIKKN2: (cell type enhanced, 22.1 nCPM)
- CXCL13: (group enriched, 212.2 nCPM)
- DES: (group enriched, 2325.0 nCPM)
- P2RX5: (cell type enhanced, 1.4 nCPM)
- SPARCL1: (cell type enhanced, 2653.5 nCPM)
- GAMT: (group enriched, 652.6 nCPM)
- RCN3: (cell type enhanced, 108.4 nCPM)
- APOD: (cell type enhanced, 4996.4 nCPM)
- CFL2 (cofilin 2): (cell type enhanced, 274.6 nCPM)
- TRPC4: (cell type enhanced, 134.1 nCPM)
- KCNS2: (group enriched, 8.5 nCPM)
- TSHZ2: (cell type enhanced, 2232.5 nCPM)
- DPT: (cell type enhanced, 83.5 nCPM)
- APOE: (cell type enhanced, 4351.8 nCPM)
- CRYAB: (cell type enhanced, 3390.9 nCPM)
- P3H3: (cell type enhanced, 53.8 nCPM)
- RRM2B: (cell type enhanced, 186.3 nCPM)
- FHL1: (cell type enhanced, 909.6 nCPM)
- PRAF2: (cell type enhanced, 155.9 nCPM)
- C7: (cell type enhanced, 355.1 nCPM)
- C17orf58: (cell type enhanced, 68.8 nCPM)
- CACNB1: (cell type enhanced, 134.6 nCPM)
- LUM: (cell type enriched, 7752.5 nCPM)
- HSF2: (cell type enhanced, 133.2 nCPM)
- C13orf42: (group enriched, 9.5 nCPM)
- TNNC2: (cell type enriched, 2523.5 nCPM)
- UCP3: (group enriched, 58.5 nCPM)
- EFCAB7: (cell type enhanced, 239.3 nCPM)
- DEPP1: (cell type enhanced, 532.6 nCPM)
- SLC25A4: (cell type enhanced, 1306.6 nCPM)
- RORB: (group enriched, 1493.9 nCPM)
- BBS10: (cell type enhanced, 25.8 nCPM)
- ENSG00000286235: (cell type enhanced, 2.7 nCPM)
- SPARC (secreted protein acidic and cysteine rich): (cell type enhanced, 1465.6 nCPM)
- RAMP1: (cell type enhanced, 2218.0 nCPM)
- STRIT1: (group enriched, 318.2 nCPM)
- SOCS3: (cell type enhanced, 909.4 nCPM)
- MYH3 (myosin heavy chain 3): (group enriched, 131.9 nCPM)
- MASP1: (cell type enhanced, 82.8 nCPM)
- CES4A: (group enriched, 210.7 nCPM)
- AOC3: (group enriched, 72.4 nCPM)
- MYBPH: (cell type enriched, 392.9 nCPM)
- KIF26B: (cell type enhanced, 217.7 nCPM)
- NCAM1: (cell type enhanced, 749.2 nCPM)
- TAGLN: (group enriched, 7513.9 nCPM)
- THBD: (cell type enhanced, 269.2 nCPM)
- AGBL1: (cell type enhanced, 969.4 nCPM)
- ANTXR1: (cell type enhanced, 538.4 nCPM)
- UBXN8: (cell type enhanced, 152.4 nCPM)
- FGF10: (cell type enhanced, 109.5 nCPM)
- MYL11: (cell type enriched, 3960.6 nCPM)
- ENPP6: (group enriched, 52.1 nCPM)
- MYOM3: (group enriched, 172.7 nCPM)
- ACADL: (cell type enhanced, 165.9 nCPM)
- FAM240B: (group enriched, 6.8 nCPM)
- PTCH2: (group enriched, 756.4 nCPM)
- ENSG00000280778: (cell type enhanced, 2.7 nCPM)
- DMPK: (cell type enhanced, 115.6 nCPM)
- FEM1A: (cell type enhanced, 130.5 nCPM)
- UCN2: (cell type enhanced, 1.4 nCPM)
- RPL4: (cell type enhanced, 3939.5 nCPM)
- SPTB (spectrin beta, erythrocytic): (cell type enhanced, 310.0 nCPM)
- PSRC1: (cell type enhanced, 43.6 nCPM)
- MFAP4: (cell type enhanced, 309.6 nCPM)
- CCN5: (cell type enhanced, 169.2 nCPM)
- CRYGN (crystallin gamma N): (cell type enhanced, 9.2 nCPM)
- RAB34: (cell type enhanced, 220.9 nCPM)
- ARHGAP20: (cell type enhanced, 211.5 nCPM)
- IGFBP4 (insulin like growth factor binding protein 4): (cell type enhanced, 1247.1 nCPM)
- MEDAG: (cell type enhanced, 251.3 nCPM)
- PLEKHF1: (cell type enhanced, 74.3 nCPM)
- TENM2: (cell type enhanced, 1352.8 nCPM)
- KLHL41: (cell type enriched, 492.2 nCPM)
- MFGE8 (milk fat globule EGF and factor V/VIII domain containing): (cell type enhanced, 646.3 nCPM)
- CMYA5: (group enriched, 2605.0 nCPM)
- NXPH3: (cell type enhanced, 17.4 nCPM)
- FHL2: (cell type enhanced, 1236.9 nCPM)
- FOXL2NB: (cell type enhanced, 17.5 nCPM)
- NDST4: (group enriched, 114.2 nCPM)
- PPM1L: (cell type enhanced, 1312.0 nCPM)
- DNASE1L2: (cell type enhanced, 4.1 nCPM)
- SLC60A2: (cell type enhanced, 863.3 nCPM)
- F10 (coagulation factor X): (cell type enhanced, 233.2 nCPM)
- EHD2: (cell type enhanced, 129.5 nCPM)
- PLA1A: (cell type enhanced, 81.6 nCPM)
- PLCXD3: (cell type enhanced, 302.8 nCPM)
- SNX7: (cell type enhanced, 194.4 nCPM)
- PEMT: (cell type enhanced, 439.5 nCPM)
- BGN: (cell type enhanced, 761.2 nCPM)
- LAMC3: (group enriched, 772.4 nCPM)
- PACSIN3 (protein kinase C and casein kinase substrate in neurons 3): (cell type enhanced, 110.1 nCPM)
- SNCAIP: (cell type enhanced, 232.3 nCPM)
- ZBED1: (cell type enriched, 2.7 nCPM)
- MYF6: (cell type enriched, 596.9 nCPM)
- KLHL42 (kelch like family member 42): (cell type enhanced, 221.9 nCPM)
- TCF23: (cell type enhanced, 29.3 nCPM)
- PDGFRA: (group enriched, 333.9 nCPM)
- SERPINE1: (cell type enhanced, 1151.2 nCPM)
- SLC8A3: (cell type enhanced, 148.2 nCPM)
- SMAD9: (cell type enhanced, 270.6 nCPM)
- ODAD3: (cell type enhanced, 47.8 nCPM)
- LAMA2: (cell type enhanced, 2915.0 nCPM)
- PPP1R14A: (cell type enhanced, 649.1 nCPM)
- BAG2: (cell type enhanced, 154.4 nCPM)
- EXOC3L1: (cell type enhanced, 20.6 nCPM)
- VCAN: (group enriched, 1175.7 nCPM)
- CST3: (cell type enhanced, 7914.1 nCPM)
- ASB8: (cell type enhanced, 460.9 nCPM)
- CUX2: (cell type enhanced, 720.6 nCPM)
- SELENOM: (cell type enhanced, 1338.1 nCPM)
- SMYD1: (group enriched, 111.5 nCPM)
- POPDC2: (group enriched, 116.9 nCPM)
- CAVIN4 (caveolae associated protein 4): (group enriched, 488.1 nCPM)
- FCRLB: (cell type enhanced, 10.9 nCPM)
- RIN1: (cell type enhanced, 23.1 nCPM)
- EPDR1: (cell type enhanced, 83.6 nCPM)
- COL12A1: (cell type enhanced, 217.3 nCPM)
- SNAPC2: (cell type enhanced, 87.3 nCPM)
- CPXM1: (cell type enriched, 691.9 nCPM)
- S1PR3: (cell type enhanced, 59.6 nCPM)
- SIGLEC16: (group enriched, 15.3 nCPM)
- ANGPTL5: (cell type enhanced, 68.7 nCPM)
- ITGA10: (cell type enriched, 444.6 nCPM)
- STARD5: (cell type enhanced, 49.7 nCPM)
- EMX2: (cell type enhanced, 219.4 nCPM)
- YPEL4: (cell type enhanced, 18.3 nCPM)
- SLN: (group enriched, 348.1 nCPM)
- ANKRD2: (group enriched, 142.8 nCPM)
- CDH20: (group enriched, 1651.9 nCPM)
- ART3: (group enriched, 504.4 nCPM)
- ADCY5: (cell type enhanced, 288.5 nCPM)
- PROK1: (group enriched, 620.3 nCPM)
- RNF122: (cell type enhanced, 114.0 nCPM)
- MRGPRF (MAS related GPR family member F): (cell type enhanced, 136.3 nCPM)
- EEF1A2: (cell type enhanced, 613.2 nCPM)
- C19orf47: (cell type enhanced, 116.9 nCPM)
- ARHGEF25: (cell type enhanced, 3.3 nCPM)
- TCEAL4: (cell type enhanced, 1642.0 nCPM)
- SHROOM2: (cell type enhanced, 149.0 nCPM)
- TIMP2: (cell type enhanced, 828.1 nCPM)
- WFIKKN1: (cell type enhanced, 13.6 nCPM)
- CRYGD: (cell type enhanced, 10.9 nCPM)
- CKM: (group enriched, 1948.3 nCPM)
- PINX1 (PIN2 (TERF1) interacting telomerase inhibitor 1): (group enriched, 15.0 nCPM)
- COX6A2: (cell type enriched, 1525.5 nCPM)
- PDGFRB: (cell type enhanced, 293.7 nCPM)
- PAPPA: (cell type enhanced, 334.0 nCPM)
- SHISA3: (cell type enhanced, 23.2 nCPM)
- C1QTNF2: (cell type enhanced, 28.5 nCPM)
- ADAMTS16: (cell type enhanced, 105.7 nCPM)
- MMP23B (matrix metallopeptidase 23B): (cell type enhanced, 14.9 nCPM)
- INSL3: (group enriched, 771.9 nCPM)
- ASIP: (cell type enhanced, 138.5 nCPM)
- SMIM41: (cell type enhanced, 41.3 nCPM)
- NPW: (cell type enhanced, 140.4 nCPM)
- TAFA5: (cell type enhanced, 142.7 nCPM)
- PRELP: (cell type enhanced, 199.9 nCPM)
- TCEAL2: (cell type enhanced, 106.1 nCPM)
- MYOC: (group enriched, 33.2 nCPM)
- PTGIS: (cell type enhanced, 227.3 nCPM)
- IGFBP2: (cell type enhanced, 1021.9 nCPM)
- MRC2: (cell type enhanced, 166.8 nCPM)
- CASTOR2: (cell type enhanced, 106.1 nCPM)
- ADCY2: (cell type enhanced, 1429.0 nCPM)
- ACTC1: (group enriched, 552.0 nCPM)
- IGFBP1: (group enriched, 1196.6 nCPM)
- MXRA8: (cell type enhanced, 284.5 nCPM)
- FOXS1: (group enriched, 53.9 nCPM)
- CHST7: (cell type enhanced, 58.0 nCPM)
- CHRNB1: (cell type enhanced, 2.7 nCPM)
- CHRD: (cell type enhanced, 30.9 nCPM)
- NT5DC2: (cell type enhanced, 137.1 nCPM)
- SRPK3: (cell type enhanced, 95.2 nCPM)
- CPZ: (cell type enhanced, 1.9 nCPM)
- OSR2: (group enriched, 1197.5 nCPM)
- HOXA10: (cell type enhanced, 6.1 nCPM)
- HTR2B (5-hydroxytryptamine receptor 2B): (cell type enhanced, 64.3 nCPM)
- NBL1: (cell type enhanced, 497.1 nCPM)
- EFEMP2: (cell type enhanced, 272.6 nCPM)
- GPR173: (cell type enhanced, 86.2 nCPM)
- TIGD1: (group enriched, 35.4 nCPM)
- TXLNB: (group enriched, 131.9 nCPM)
- SSPN (sarcospan): (cell type enhanced, 296.4 nCPM)
- DUSP26: (cell type enhanced, 74.8 nCPM)
- IGF1: (cell type enhanced, 1192.7 nCPM)
- SULF2: (cell type enhanced, 355.1 nCPM)
- PDLIM4: (cell type enhanced, 264.5 nCPM)
- SPON2: (cell type enhanced, 928.1 nCPM)
- CDH13: (cell type enhanced, 1325.6 nCPM)
- LOXL4: (cell type enhanced, 59.8 nCPM)
- COL15A1: (cell type enhanced, 730.8 nCPM)
- SOCS2: (cell type enhanced, 187.5 nCPM)
- CCL26: (cell type enhanced, 25.9 nCPM)
- ITGB1BP2: (cell type enhanced, 8.1 nCPM)
- PLK5: (cell type enhanced, 115.7 nCPM)
- ADAMTS12: (cell type enhanced, 172.7 nCPM)
- HTRA3: (cell type enhanced, 44.1 nCPM)
- SEMA6C: (cell type enhanced, 51.7 nCPM)
- ARX: (cell type enhanced, 109.1 nCPM)
- KBTBD13: (cell type enhanced, 2.7 nCPM)
- PKNOX2 (PBX/knotted 1 homeobox 2): (cell type enhanced, 225.7 nCPM)
- MYBPC2: (group enriched, 112.8 nCPM)
- CD248 (CD248 molecule): (cell type enhanced, 442.9 nCPM)
- MYOCD: (group enriched, 245.3 nCPM)
- COL6A3: (cell type enhanced, 433.5 nCPM)
- SP5: (cell type enhanced, 16.5 nCPM)
- ABRA: (group enriched, 134.6 nCPM)
- ABLIM2: (cell type enhanced, 1249.5 nCPM)
- JPH2: (cell type enhanced, 225.7 nCPM)
- MATN2: (cell type enhanced, 321.4 nCPM)
- ATP1A2: (cell type enhanced, 701.6 nCPM)
- COL5A1 (collagen type V alpha 1 chain): (cell type enhanced, 229.0 nCPM)
- RNLS: (cell type enhanced, 1052.3 nCPM)
- MMP19: (cell type enhanced, 130.6 nCPM)
- TIMP1: (cell type enhanced, 4736.3 nCPM)
- ITGA9: (cell type enhanced, 509.9 nCPM)
- OGN: (cell type enhanced, 201.3 nCPM)
- ENO3: (cell type enhanced, 444.6 nCPM)
- PODN: (cell type enhanced, 326.0 nCPM)
- IGFBP5: (cell type enhanced, 3181.2 nCPM)
- SGCG (sarcoglycan gamma): (cell type enhanced, 477.2 nCPM)
- EDA2R: (cell type enhanced, 32.6 nCPM)
- CAMK2A: (cell type enhanced, 65.3 nCPM)
- CNTROB: (cell type enhanced, 72.7 nCPM)
- AKAP6: (cell type enhanced, 959.9 nCPM)
- ZBTB16 (zinc finger and BTB domain containing 16): (cell type enhanced, 2005.4 nCPM)
- KCNIP3: (cell type enhanced, 61.9 nCPM)
- PI16: (group enriched, 198.5 nCPM)
- EDNRA: (cell type enhanced, 191.7 nCPM)
- TMEM204: (cell type enhanced, 71.5 nCPM)
- ATP2A1 (ATPase sarcoplasmic/endoplasmic reticulum Ca2+ transporting 1): (group enriched, 898.7 nCPM)
